Organism: Caenorhabditis elegans
Source: ChIP-Atlas target genes
Method: ChIP-seq peaks within 5 kb of the transcription start site, averaged over public experiments; at most 1,000 genes are listed

Genes ranked by mean peak score (1000):
Y105C5A.1, pad-1, Y18D10A.23, cnt-2, emg-1, Y119C1B.11, Y119C1B.10, Y119C1B.1, D1007.15, snf-7, ZK1010.8, ZK1010.10, Y56A3A.33, srx-85, F38B7.3, F38B7.2, F38B7.17, F38B7.11, F38B7.10, jac-1, fos-1, cpg-4, mai-2, B0546.4, B0546.3,
C33D9.8, C33D9.6, C33D9.13, mif-4, ipla-6, blos-2, rpl-37.2, pitp-1, fkh-3, C29F7.3, C29F7.2, dhhc-9, C43H6.4, frm-5.2, frm-5.1, T05C7.4, coel-1, C52B9.4, prx-1, mgrn-1, gphr-2, madd-3, Y17G7B.17, hda-4, ppk-2,
F28C10.3, B0310.6, trp-2, tbc-10, sulp-3, srt-54, nmur-2, K10B4.3, sid-3, pdk-1, sli-1, tgn-38, sqst-1, mrpl-51, T12G3.6, T12G3.11, T19C3.5, T19C3.4, tcc-1, ssu-2, snf-10, set-22, pap-1, vab-10, ctn-1,
K07A3.3, Y17D7C.2, ttr-59, ttr-30, epg-7, zig-9, bet-1, unc-112, set-5, dpy-22, ZK1128.7, K08E5.6, glb-2, C06E4.6, C06E4.5, C06E4.3, pqn-29, ppm-2, dbd-10, csk-1, Y43F8B.2, eor-2, Y38F1A.2, Y38F1A.1, srsx-37,
T10H4.13, M01B2.8, M01B2.13, M01B2.10, gem-4, T12A7.6, K01A6.5, K01A6.4, tli-1, snx-27, kcc-2, lin-40, taf-5, swt-6, apb-3, R10D12.8, R10D12.7, R10D12.6, R10D12.10, F30F8.5, rga-1, klp-17, cisd-1, aars-1, F52G3.7,
F52G3.1, unc-119, wve-1, R06C1.4, set-6, slc-36.4, trmt-6, ZK858.6, sav-1, srd-27, nhr-223, T26E4.9, T26E4.18, T26E4.10, ver-3, dim-1, C18A11.3, rpn-5, F10G7.5, F10G7.12, ugt-27, ugt-26, W09C3.8, W09C3.1, C10H11.7,
srw-7, srw-6, srt-30, cyp-33C8, R08F11.4, W09B7.3, F07B7.14, F07B7.13, C01B7.7, M106.2, msra-1, F43E2.6, vps-25, uba-2, toe-4, trm-61A, F53C3.7, F53C3.6, F53C3.4, ugtp-1, tomm-70, sma-2, adm-2, gsk-3, Y18D10A.4,
Y18D10A.3, ekl-5, Y26E6A.2, twf-2, H10E21.5, gsto-2, acdh-6, C02D5.4, C02D5.2, orai-1, shc-1, cutl-20, rpms-1, rsu-1, C34C12.9, smim-14, F59A6.2, ife-4, C05D9.4, rpm-1, ttr-8, ttr-32, rpl-9, lpd-7, R13A5.7,
pgap-3, cpi-2, R01B10.3, R01B10.2, lin-23, ctsa-4.1, clec-88, ani-2, srt-62, lrk-1, plr-1, rbc-1, ife-3, idpp-2, B0348.10, let-70, klc-1, atg-7, Y5F2A.4, mau-2, F48G7.5, F48G7.4, pptr-1, daf-2, ubc-3,
lsm-6, Y71G12B.31, Y71G12B.13, gly-4, fars-2, Y116F11B.14, Y71F9AL.11, Y71F9AL.10, W10C8.6, pgp-2, xbx-6, smg-8, her-1, K04B12.2, nhr-17, nhr-70, sqv-8, fzr-1, ZK1307.9, scpl-3, sri-10, C54E10.7, C54E10.6, C54E10.3, met-1,
cogc-5, C43E11.12, apd-3, W10G11.19, rhgf-3, fahd-1, ZK688.5, ZK688.4, ZK688.10, hmr-1, lmd-3, T23B12.5, tub-2, scm-1, Y71G12A.5, wac-1.1, adah-1, imph-1, atfs-1, M88.4, mfb-1, K06B4.4, F53E4.1, atgl-1, lec-6,
Y55B1AR.2, Y92H12A.2, zfp-3, W05H7.1, pamn-1, egl-9, chw-1, F22E12.3, nhr-20, F43C1.7, swan-2, swan-1, plx-1, ceh-24, ist-1, srab-25, nhr-256, mpk-1, spd-3, anat-1, vha-12, mrp-6, srm-3, amph-1, chca-1,
degl-2, npp-20, hxk-3, fbxa-167, phdh-1, serp-1.1, acox-1.6, irld-9, irld-33, ceh-83, ceh-82, K07G6.1, epg-9, Y69A2AR.47, dpsm-1, rpoa-1, mrpl-34, lid-1, aha-1, Y106G6E.1, C25A1.15, pho-10, C05C10.8, C05C10.2, acs-13,
Y65B4BL.6, C44H4.6, ubxn-3, Y43H11AL.1, F48A11.4, ric-7, gly-6, set-20, aakg-5, ZK892.6, R53.8, R53.5, gid-8, pqn-54, fpn-1.2, nlp-46, lgmn-1, T28H10.2, atgp-2, mbf-1, catp-8, nse-4, set-15, rsbp-1, chaf-1,
T06D10.8, C38H2.2, ccep-290, Y47G6A.7, sms-2, arr-1, apm-3, sam-10, mrpl-20, K03H1.7, K03H1.13, K03H1.11, R06A10.4, nova-1, Y59A8B.8, tbc-12, dct-1, pbrm-1, C26C6.8, nlp-56, gdi-1, melo-1, Y57G11C.1130, klp-12, cdk-12,
sld-2, math-46, larp-5, phf-34, F21G4.3, sdc-1, mlk-1, Y58A7A.1, pas-6, klc-2, CD4.11, M60.6, rbf-1, rme-4, Y49A10A.2, W09D10.4, anc-1, F44E5.5, F44E5.4, C09E9.1, attf-5, T04G9.6, C04E7.3, F58G1.7, oac-55,
chk-1, gid-7, nhr-1, clec-52, C07G1.15, B0218.7, gck-2, dmsr-9, dmsr-10, ZC404.1, daf-3, wdr-54, siah-1, rsr-2, pqn-87, nape-2, nape-1, dpy-27, amx-1, Y57G11C.22, gpa-7, mob-3, lin-49, F42A9.8, F42A9.7,
F42A9.3, tln-1, spat-2, pcaf-1, Y47G6A.18, Y76B12C.9, R05C11.4, vwa-8, mff-1, F11C1.7, F11C1.1, spop-1, kel-10, coa-1, Y38C1AA.1, tatn-1, sprr-2, vps-32.1, icd-1, aipr-1, C56C10.9, C56C10.7, dpy-23, rap-1, cfim-2,
D1046.2, D1046.16, ncap-1, ZK355.8, ZK355.2, Y110A2AR.1, rsd-3, str-206, rme-1, tag-325, mip-1, sucl-1, C05G5.5, C05G5.3, dyb-1, F19B10.6, F19B10.4, F19B10.3, F19B10.13, rme-6, pigx-1, unc-51, Y60A3A.23, F13C5.2, mlc-4,
hecw-1, elmd-1, tpst-1, elpc-2, sys-1, his-68, his-67, alg-5, srw-2, srh-36, T03D3.5, cdk-7, Y39G10AR.11, pri-2, hmg-20, W02D9.4, W02D9.2, mel-26, clec-91, ZK858.8, ZK858.2, Y11D7A.7, C46C2.6, C46C2.2, csnk-1,
acdh-9, F28A10.7, F28A10.5, F28A10.4, F28A10.13, gana-1, R07B7.9, R07B7.8, R07B7.10, W01H2.2, oops-1, fbxa-63, fbxa-61, ogdh-1, malt-1, ceh-38, bet-2, fce-2, F48F5.8, ptps-1, ain-2, B0041.5, B0041.12, T28B8.1, stc-1,
iff-2, F54C9.14, W05B5.1, vps-45, abhd-3.2, C44C1.6, inso-1, daf-14, sta-1, T01G1.4, tram-1, qns-1, nas-12, lsm-7, lgg-2, fic-1, dnc-1, C24F3.2, ubc-25, pas-5, F25H2.7, fust-1, T07F8.1, C27H5.2, dpy-21,
Y59A8B.24, paic-1, ntl-2.1, B0286.1, pat-3, ccdc-47, ZK1058.3, F53A2.9, mans-1, D2030.2, R10F2.6, H05C05.4, H05C05.1, gcc-2, cbp-1, nspa-2, mpst-3, mpst-2, H12D21.6, H12D21.5, H12D21.2, H12D21.10, cnt-1, hmg-1.2, C18F10.7,
cec-8, affl-2, egl-26, C50D2.6, C23H3.2, puf-9, dct-11, atat-2, lag-2, Y73C8B.9, Y73C8B.5, Y73C8B.3, Y73C8B.2, Y73C8B.1, jmjd-2, hmg-1.1, flp-15, aqp-11, pap-3, F43G6.8, F43G6.7, F43G6.10, wts-1, T20F10.2, sdhb-1,
mel-11, cup-15, R07G3.8, C26C6.6, nphp-4, hmp-1, haf-7, gly-5, K08F11.1, lips-15, ceh-100, Y38E10A.9, Y38E10A.8, dhs-8, cysl-2, K10H10.5, K10H10.4, F52D2.7, viln-1, let-502, pde-6, Y95B8A.6, nhl-3, W04H10.6, W04H10.5,
W04H10.2, cnb-1, F55C10.5, egrh-1, trap-2, ile-2, dyf-11, T04G9.7, T04G9.4, taf-3, C11G6.2, C01G6.3, sur-5, klp-11, his-40, his-38, cdc-50.B, F20C5.11, nekl-3, F17E5.2, osm-6, R31.2, max-2, nhr-10, B0280.7,
nhr-32, K08H2.7, tank-1, F28F9.3, sri-11, scrm-1, T22H2.4, vpr-1, dhhc-3, cdc-7, F33D11.10, W02B3.3, C09F5.3, rpa-2, M04F3.4, epn-1, aakg-1, F37A8.5, fut-8, C10F3.7, erd-2.1, F09B9.5, F09B9.4, unc-115, oac-14,
moc-1, T06E8.8, F57A8.1, rfs-1, mob-4, henn-1, fbxl-1, zif-1, rab-6.1, F59B2.9, F59B2.8, F59B2.15, srh-219, srh-218, C06B8.7, mtrr-1, gldi-3, C01G6.4, rab-19, mdt-9, mau-8, lsm-3, emc-3, Y62E10A.23, Y62E10A.20,
egl-4, rab-10, mam-8, knl-2, nhr-58, nhr-132, C14C6.5, daf-16, snr-2, ola-1, gcy-35, casc-3, W08E3.4, tufm-1, pipp-4P, Y71H2AM.1, nas-6, K02E2.7, K02E2.6, K02E2.11, F53H2.1, mig-38, spe-36, F40F11.3, cebp-1,
D1005.2, gap-3, nac-3, unc-14, taf-11.2, rabr-1, col-83, cey-1, plpp-1.1, Y14H12B.2, Y14H12B.1, str-196, nhr-131, nhr-106, T01G6.1, hrg-6, hrg-5, hrg-4, thoc-7, rpl-29, cnnm-3, pezo-1, fbxc-58, ubc-8, Y94H6A.5,
Y94H6A.12, Y94H6A.10, allo-1, R102.4, R102.11, unc-37, W02D3.12, mfsd-8.3, Y53G8AM.8, F22H10.1, spc-1, srw-108, arrd-1, T04B8.5, selt-1.1, mig-2, Y105C5A.13, Y105C5A.1272, Y105C5A.1268, Y105C5A.12, hsp-3, C45B2.8, C15H9.5, unc-36, snb-5,
rei-2, dgk-4, F42A9.11, sqt-2, gmeb-1, nhr-19, 2L52.1, pat-4, C29F9.9, C29F9.8, gst-39, gst-31, gst-29, dmd-7, Y53F4B.36, sur-6, endu-1, spp-25, nck-1, F58D5.5, rde-8, ZC477.4, ZC477.3, pqn-27, E01G4.3,
str-264, egl-10, F28C1.3, C26B9.7, C26B9.6, C26B9.3, C26B9.2, nrfl-1, K10D11.7, K10D11.4, F09F7.5, D1044.6, D1044.1, zer-1, pqn-83, dhhc-8, T24C4.5, T24C4.10, F33G12.6, mep-1, gfl-1, M04B2.4, set-16, hphd-1, drr-2,
acbp-5, Y38F1A.8, Y38F1A.7, T12D8.10, pqn-39, unc-89, unc-73, H38K22.7, H38K22.6, skpt-1, paa-1, F48E8.8, F48E8.4, B0353.1, ndrr-1, aak-2, sup-17, F36A2.3, hum-5, nhr-4, vhp-1, mrp-2, tag-340, nhl-2, kbp-2,
srd-32, glb-27, C37H5.13, nfya-1, lsd-1, rga-9, pqbp-1.1, pat-6, T21D12.12, crmb-1, let-413, abhd-12, F26D11.1, unc-63, tyms-1, ZK105.8, ZK105.6, T05B11.7, tmem-135, flp-11, znf-782, sym-4, idhb-1, egl-19, C48A7.16,
madf-9, ZC416.2, ric-3, cdgs-1, T14A8.2, stam-1, hpo-27, drap-1, aagr-3, zipt-13, str-74, C14H10.3, pry-1, evl-18, F34D10.9, F34D10.8, F34D10.4, F34D10.3, frm-7, F55C5.17, lip-1, C31H5.7, C31H5.6, C31H5.4, F02E9.5,
F02E9.10, Y57G11C.38, T22C1.11, chd-7, W09C3.4, dnj-5, aff-1, W05H9.4, W05H9.2, mrpl-58, R02F2.1, sel-2, lips-3, F36D4.6, F36D4.5, tig-3, unc-70, ubr-5, F29D10.2, F29D10.1, srg-37, srg-36, K04C1.3, K04C1.2, F32D8.5,
F32D8.4, F32D8.14, F32D8.12, unc-76, dnj-3, spr-4, nhr-21, bath-44, gpr-158, hif-1, F38A6.5, F38A6.4, rsks-1, hrpf-1, gpc-2, fnci-1, calu-2, F08B6.1, pan-1, srt-39, inx-11, ncx-3, glb-21, crls-1, bra-2,
F23H11.5, F23H11.4, ceh-48, C17H12.37, C17H12.10, rec-1, pif-1, hgap-1, rplp-0, Y73F8A.5, osgn-1, F30B5.11, eat-6, clec-225, B0365.9, catp-7, mab-20, Y71G12B.18, F29A7.6, F29A7.4, F29A7.3, F54G2.1, C09B7.2, unc-79, his-70,
oaz-1, msrp-2, ZK484.7, ZK484.6, let-99, hsb-1, eak-7, K08E7.4, F58E2.4, F58E2.3, saeg-2, dat-1, cal-7, aqp-4, T23G5.2, nspd-10, bath-25, Y37F4.6, T27C10.9, txt-19, skr-2, skr-1, calm-1, syd-2, F59F5.7

Factor: zfp-1 (Zinc finger protein zfp-1)
